microRNA set: HOXB7
Species: Homo sapiens
Database: miEAA, miRTarBase mature

microRNAs (4):
hsa-miR-196a-5p, hsa-miR-196b-5p, hsa-miR-26b-5p, hsa-miR-337-5p
